Organism: Homo sapiens
Source: miEAA, miRTarBase mature

microRNAs (36):
hsa-miR-130a-3p hsa-miR-130b-3p hsa-miR-148a-3p hsa-miR-148b-3p hsa-miR-152-3p hsa-miR-18a-5p hsa-miR-19a-3p hsa-miR-19b-3p hsa-miR-205-3p hsa-miR-298 hsa-miR-301a-3p hsa-miR-301b-3p hsa-miR-30a-3p hsa-miR-30d-3p hsa-miR-30e-3p hsa-miR-3613-3p hsa-miR-3666 hsa-miR-371a-5p hsa-miR-371b-5p hsa-miR-372-5p hsa-miR-373-5p hsa-miR-4276 hsa-miR-4282 hsa-miR-4295 hsa-miR-4446-5p
hsa-miR-454-3p hsa-miR-4671-3p hsa-miR-4755-5p hsa-miR-483-3p hsa-miR-5006-3p hsa-miR-513c-5p hsa-miR-514b-5p hsa-miR-616-5p hsa-miR-642a-5p hsa-miR-6777-3p hsa-miR-7109-3p

microRNA set: VPS37A
